Disease: congenital adrenal insufficiency
Species: Xenopus laevis
Database: Alliance of Genome Resources disease annotations
Description: An adrenal gland disease that is characterized by cortisol deficiency, hypoaldosteronism and excessive or insufficient sex hormones, has material basis in the mutation in the gene for 21-hydroxylase, 11beta-hydroxylase, 3beta-hydroxysteroid, 17alpha-hydroxylase or 20,22-desmolase.
Identifier: DOID:0050546
Synonyms: congenital adrenal insufficiency, with 46,XY sex reversal; CONGENITAL ADRENAL INSUFFICIENCY WITH 46, XY SEX REVERSAL OR 46,XY DISORDER OF SEX DEVELOPMENT-ADRENAL INSUFFICIENCY DUE TO CYP11A1 DEFICIENCY; congenital adrenal insufficiency, with 46,XY sex reversal, partial or complete; CYP11A1-RELATED CONDITION; P450scc deficiency
Parent terms: is a autosomal dominant disease; is a autosomal recessive disease; is a physical disorder; is a 46,XY complete gonadal dysgenesis; is a Adrenal Insufficiency
Evidence codes: IEA electronic annotation

Associated genes (1):
- cyp11a1.S (cytochrome P450 family 11 subfamily A member 1 S homeolog): implicated via orthology, IEA based on CYP11A1 (Hsa)
